microRNA set: mir-3923
Organism: Homo sapiens
Source: miEAA, miRBase Family precursor

microRNAs (1):
- hsa-mir-3923
